GO term: N-acetyl-beta-D-glucosaminide beta-(1,3)-galactosyltransferase activity
Species: Dictyostelium discoideum
Database: Gene Ontology annotations
Description: Catalysis of the reaction: an N-acetyl-beta-D-glucosaminyl derivative + UDP-alpha-D-galactose = a beta-D-galactosyl-(1->3)-N-acetyl-beta-D-glucosaminyl derivative + H+ + UDP.
Identifier: GO:0008499
Synonyms: UDP-Gal:beta-GlcNAc beta-1,3-galactosyltransferase activity; UDP-galactose beta-N-acetylglucosamine beta-1,3-galactosyltransferase activity; UDP-galactose:beta-N-acetylglucosamine beta-1,3-galactosyltransferase activity
Parent terms: is a UDP-galactosyltransferase activity; is a beta-1,3-galactosyltransferase activity
Aspect: molecular function
Evidence codes: IEA electronic annotation

Genes annotated directly (1):
- pgtA (GlcNAc transferase): enables, IEA
